Disease: Compton-North congenital myopathy
Species: Rattus norvegicus
Database: Rat Genome Database disease ontology annotations
Description: A congenital myopathy that has material basis in homozygous mutation in the CNTN1 gene on chromosome 12q12 and that is characterized antenatally, by fetal akinesia, intrauterine growth restriction and polyhydramnios, and, following birth, by severe neonatal hypotonia, severe generalized skeletal, bulbar and respiratory muscle weakness, multiple flexion contractures, and normal creatine kinase serum levels.
Identifier: DOID:0080101
Synonyms: CMYO12; CMYP12; CNTN1-RELATED CONDITION; congenital myopathy 12; MYPCN
Parent terms: is a autosomal recessive disease; is a physical disorder; is a congenital myopathy; is a congenital myasthenic syndrome
Evidence codes: ISO sequence orthology; ISS sequence or structural similarity

Genes annotated directly (1):
- Cntn1 (contactin 1): ISO from CTD; ISO from OMIM; ISO from ClinVar PMID:16199547; 1 more
